Organism: Xenopus laevis
Source: Gene Ontology annotations
Aspect: biological process
Evidence codes: IEA electronic annotation

Genes annotated directly: acts upstream of or within, IEA (5):
- ext1.L (exostosin glycosyltransferase 1 L homeolog)
- ext1.S (exostosin glycosyltransferase 1 S homeolog)
- tmem119.L (transmembrane protein 119 L homeolog)
- tmem119.S (transmembrane protein 119 S homeolog)
- ibsp.L (integrin-binding sialoprotein L homeolog)

Further genes annotated to more specific terms (12):
bmp3.L bmp3.S bmpr2.S fbxl15.L fgf9.S gdf10.L lgr4.S pthlh.L pthlh.S runx2.L sp7.L sp7.S

GO term: ossification
The formation of bone or of a bony substance, or the conversion of fibrous tissue or of cartilage into bone or a bony substance.
Identifier: GO:0001503
Synonyms: bone biosynthesis; bone formation; osteogenesis
Parent terms: is a multicellular organismal process
Child terms with annotated genes: osteoblast differentiation (9); bone mineralization (4)
